Organism: Candidozyma auris
Source: Gene Ontology annotations
Aspect: molecular function
Evidence codes: IEA electronic annotation

Genes annotated directly: enables, IEA (4):
CJI97_001014, CJI97_000760, CJI97_002006, CJI97_005524

Further genes annotated to more specific terms (1):
B9J08_000995

GO term: sulfate transmembrane transporter activity
Enables the transfer of sulfate ions, SO4(2-), from one side of a membrane to the other.
Identifier: GO:0015116
Synonyms: sulphate transporter activity
Parent terms: is a sulfur compound transmembrane transporter activity
Child terms with annotated genes: secondary active sulfate transmembrane transporter activity (2)
